ephrin receptor binding (GO:0046875)
Caenorhabditis elegans, WormEnrichr library Coexpression Predicted GO Molecular Function 2018

Set type: genes predicted for the term from their co-expression with genes already linked to it

Genes (180):
aakb-1, aat-3, ags-3, alr-1, aqp-2, arf-1, asd-2, atf-2, atf-6, B0198.3, C17H11.6, C56E6.2, calu-1, calu-2, cam-1, cap-1, cbp-1, cdc-14, cdc-25.2, cdc-42, ced-10, ced-4, ceh-16, ceh-17, ceh-20,
ceh-27, ceh-30, ceh-32, ceh-34, ceh-37, ceh-48, ceh-88, ces-2, cest-17, cfi-1, cfz-2, chd-3, cht-1, chw-1, cog-1, csk-1, cst-1, cwn-1, cwn-2, cyn-5, D2023.4, daf-19, dct-1, dep-1, dhhc-10,
dlg-1, dpy-19, dpy-27, dsh-1, ebax-1, egl-27, egl-30, egl-46, elof-1, elt-1, elt-6, exc-4, exc-9, eya-1, F14B4.1, F40B5.2, F47G4.4, F49C12.12, gldi-4, gna-1, goa-1, grdn-1, gsp-2, gtf-2A2, guk-1,
hbl-1, his-71, his-72, hlh-14, hmg-1.2, hmp-1, hrpa-1, hsp-3, hst-3.2, htz-1, ife-4, inx-3, inx-5, jmjd-3.1, klp-20, ldb-1, let-526, let-60, lgc-46, lgl-1, lin-17, lsy-22, madd-2, magi-1, mapk-15,
marc-4, mbk-2, mec-8, mel-11, mig-1, mig-10, mig-2, mls-2, moc-1, mps-2, nab-1, nhr-25, nhr-43, nmat-2, nmt-1, nsy-4, osg-1, pat-9, pdi-3, peli-1, pha-4, plp-1, plr-1, pop-1, pros-1,
ptp-3, ptrn-1, R03E9.2, R09E10.5, rab-11.1, rab-14, rab-28, rab-6.2, rabr-1, rga-2, rga-9, rgl-1, rgs-1, rhgf-2, rho-1, rnf-121, sec-61.B, sec-61.G, sel-12, snf-1, snx-27, sor-1, sox-2, src-1, sup-12,
sup-26, syd-1, syd-2, syd-9, syg-2, tag-196, tbb-4, tli-1, trpp-1, tth-1, ttx-1, ttyh-1, ufc-1, unc-108, unc-115, unc-120, unc-129, unc-130, unc-5, unc-73, unc-86, vab-1, vab-15, vps-29, W05B10.4,
Y105E8B.9, Y57G11C.33, Y67D8C.9, zfp-1, ZK795.3
